Organism: Homo sapiens
Source: miEAA, NPInter mature

microRNAs (4):
hsa-miR-708-3p, hsa-miR-7-2-3p, hsa-miR-3139, hsa-miR-28-3p

microRNA set: RP11-1348G14.5
